# NADH dehydrogenase (ubiquinone) activity

Organism: Xenopus laevis
Source: Gene Ontology annotations
Aspect: molecular function
Evidence codes: IEA electronic annotation

Catalysis of the reaction: NADH + ubiquinone + 5 H+(in) = NAD+ + ubiquinol + 4 H+(out).

Genes annotated directly: enables, IEA (11):
ndufs7.L, ndufv2.L, ndufs7.S, ndufs8.L, ndufs2.L, ndufs1.S, ndufs2.S, ndufv1.L, ndufs3.S, ndufs3.L, ndufs1.L

Identifier: GO:0008137
Synonyms: ubiquinone reductase activity
Parent terms: is a NADH dehydrogenase activity; is a electron transfer activity; is a proton transmembrane transporter activity; is a oxidoreduction-driven active transmembrane transporter activity; is a oxidoreductase activity, acting on NAD(P)H, quinone or similar compound as acceptor; is a active monoatomic ion transmembrane transporter activity
